Gene set: HLA-DQB2
Species: Homo sapiens
Database: Harmonizome dataset Pathway Commons Protein-Protein Interactions
Description: major histocompatibility complex, class II, DQ beta 2. HLA-DQB2 belongs to the family of HLA class II beta chain paralogs. Class II molecules are heterodimers consisting of an alpha (DQA) and a beta chain (DQB), both anchored in the membrane. They play a central role in the immune system by presenting peptides derived from extracellular proteins. Class II molecules are expressed in antigen presenting cells (APC: B lymphocytes, dendritic cells, macrophages). Polymorphisms in the alpha and beta chains specify the peptide binding specificity, and typing for these polymorphisms is routinely done for bone marrow transplantation. However this gene, HLA-DQB2, is not routinely typed, as it is not thought to have an effect on transplantation. There is conflicting evidence in the literature and public sequence databases for the protein-coding capacity of HLA-DQB2. Because there is evidence of transcription and an intact ORF, HLA-DQB2 is represented in Entrez Gene and in RefSeq as a protein-coding locus. [provided by RefSeq, Oct 2010] (NCBI Entrez Gene Database, 3120)
Link: http://www.ncbi.nlm.nih.gov/gene/3120
Set type: interacting protein
Association: protein-protein associations from low-throughput or high-throughput protein-protein interaction data
Measurement: association by data aggregation

Genes (72):
- RACGAP1 (Rac GTPase activating protein 1)
- KIF4A (kinesin family member 4A)
- DYNC2LI1 (dynein cytoplasmic 2 light intermediate chain 1)
- ACTR1B (actin related protein 1B)
- LAT (linker for activation of T cells)
- CTSB (cathepsin B)
- CTSO (cathepsin O)
- LCP2 (lymphocyte cytosolic protein 2)
- CENPE (centromere protein E)
- KIFAP3 (kinesin associated protein 3)
- DYNC1I1 (dynein cytoplasmic 1 intermediate chain 1)
- KIF22 (kinesin family member 22)
- CTSA (cathepsin A)
- LGMN (legumain)
- KIF2C (kinesin family member 2C)
- KLC3 (kinesin light chain 3)
- KLC1 (kinesin light chain 1)
- KIF5A (kinesin family member 5A)
- KIF3C (kinesin family member 3C)
- KIF2B (kinesin family member 2B)
- DYNC1I2 (dynein cytoplasmic 1 intermediate chain 2)
- RILP (Rab interacting lysosomal protein)
- DNM2 (dynamin 2)
- PLCG1 (phospholipase C gamma 1)
- CTSH (cathepsin H)
- KIF11 (kinesin family member 11)
- SPTBN2 (spectrin beta, non-erythrocytic 2)
- DNM3 (dynamin 3)
- PRKCQ (protein kinase C theta)
- DYNLL2 (dynein light chain LC8-type 2)
- ZAP70 (zeta chain of T cell receptor associated protein kinase 70)
- PTPN6 (protein tyrosine phosphatase non-receptor type 6)
- CD3D (CD3 delta subunit of T-cell receptor complex)
- DYNC1H1 (dynein cytoplasmic 1 heavy chain 1)
- CTSC (cathepsin C)
- PDCD1 (programmed cell death 1)
- OSBPL1A (oxysterol binding protein like 1A)
- KIF26A (kinesin family member 26A)
- KIF3A (kinesin family member 3A)
- RAB7A (RAB7A, member RAS oncogene family)
- CD274 (CD274 molecule)
- DYNC2H1 (dynein cytoplasmic 2 heavy chain 1)
- PDCD1LG2 (programmed cell death 1 ligand 2)
- UBC (ubiquitin C)
- PTPRC (protein tyrosine phosphatase receptor type C)
- CD3E (CD3 epsilon subunit of T-cell receptor complex)
- DYNLL1 (dynein light chain LC8-type 1)
- LCK (LCK proto-oncogene, Src family tyrosine kinase)
- DNM1 (dynamin 1)
- CD3G (CD3 gamma subunit of T-cell receptor complex)
- CTSS (cathepsin S)
- PAG1 (phosphoprotein membrane anchor with glycosphingolipid microdomains 1)
- CTSK (cathepsin K)
- KIF15 (kinesin family member 15)
- KIF5B (kinesin family member 5B)
- CD247 (CD247 molecule)
- KIF18A (kinesin family member 18A)
- CSK (C-terminal Src kinase)
- GRAP2 (GRB2 related adaptor protein 2)
- KLC4 (kinesin light chain 4)
- CTSE (cathepsin E)
- CTSF (cathepsin F)
- KIF23 (kinesin family member 23)
- KLC2 (kinesin light chain 2)
- KIF3B (kinesin family member 3B)
- DYNC1LI2 (dynein cytoplasmic 1 light intermediate chain 2)
- PTPN11 (protein tyrosine phosphatase non-receptor type 11)
- KIF4B (kinesin family member 4B)
- ACTR1A (actin related protein 1A)
- KIF2A (kinesin family member 2A)
- KIF20A (kinesin family member 20A)
- CTSD (cathepsin D)
